MITF (melanocyte inducing transcription factor)
Homo sapiens, ChEA3 tissue library, breast

Content: genes co-expressed with the factor in samples of this tissue

Co-expressed genes (300):
TYR, SLC24A5, RXRG, SLC5A4, FRG2DP, DCT, ST3GAL6, CBX3P7, PROS1, IGSF11, UGT2B26P, RP11-218E15.1, AP000445.1, LZTS1, DYTN, KAT2B, RP11-72M10.2, RSPH14, SPATS1, PLP1, MCTP1, RP13-324D24.1, RP11-21I4.3, LLPAC-136A2.1, FXYD6P2,
MLANA, IFNWP5, STX7, COX7BP1, PARVB, RARRES2P10, FAXDC2, CAPN3, ACSBG1, TUBB4A, TYRP1, SNCA, NLGN1, VN1R68P, FUNDC2P2, BNIP2, MPP1, SPIN2B, QPCT, GFI1B, PIP4P2, GAS2, CAVIN2, CDC14B, ALOX12,
LIMS1, TRAPPC3L, CNST, ABCC4, VEPH1, DEPDC4, GMPR, ARHGAP18, FRMD3, WHAMMP2, GUCY1B1, SUCNR1, AC093616.4, MPIG6B, BIN2, ITGB3, SCLT1, BEND2, SLC35G1, AP1S2, ARHGAP6, PTCRA, SELP, TP53TG3D, MAPRE2,
MMRN1, TANGO2, AL078584.1, TAL1, ACRBP, SLC9A9, CLEC1B, ABCB5, NEXN, P2RX1, LY6G6F, TM6SF1, DAB2, ICAM2, F13A1, CMTM5, TREML1, ZNF438, SH3TC2, PLEKHA8P1, DUSP19, ARMC3, DUSP22, SH3BGRL2, SNAP23,
PKHD1L1, TRIM58, MFSD2B, SPX, MEIS1, RP11-1180F24.1, LSMEM1, CXCR2P1, GRAP2, TRPC2, MORC1, AF001550.9, MYCT1, P2RY12, NRGN, GCSAML, TBXAS1, GATA1, CCDC175, PPBPP2, EFHC2, CFAP161, RRM2P3, MYO5A, PTP4A2P2,
RP3-370M22.8, SCFD2, NAT8B, RGS10, RGS18, GP6, GGTA1P, VPS26C, SLFN14, RP11-578F21.9, PIP4K2A, TMEM140, PF4, PPBP, NFE2, KIF2A, DYNC1I1, DAPP1, AQP10, GNG11, ENKUR, TUBB1, DNM3, GLYATL1P1, GP1BA,
MAP3K7CL, XK, TTC33, ACCSL, MOB1B, LY6G6D, HEMGN, TNFSF4, GLYATL1P2, RNF144A, RP11-142C4.5, AC007906.1, CATSPER1, PTGS1, HACD4, NPPA, RP11-193H5.7, XXBAC-BPG32J3.20, MTMR2, MTRNR2L7, MARCHF2, MPL, TRIM40, PADI4, AC006116.27,
CARD16, CCN3, ASS1P1, RP11-142C4.4, RAB33A, MBNL1, ANKDD1B, ATE1, TRIM9, BANK1, CMTM2, NPL, HPS5, PCNP, PF4V1, RHOBTB1, ANKRD55, RGS6, CABP5, GP9, TLK1, ZNF271P, HBQ1, OR2B6, ARL6IP5,
GNG8, NT5C3A, NIPSNAP3B, DAMA-236L13.19, DAAM2, NT5M, NCBP2L, SKAP2, GP5, OR2B2, WHAMMP3, VN1R110P, AP000705.8, SCGB1C1, KIF28P, NCOA4, GNAZ, CCL5, MFSD1, MFAP3L, ZMYND12, IFNWP18, RAB37, AC087499.9, LEPROT,
GSTA6P, ESAM, FAM81B, RP11-550F7.1, PXT1, RSU1, CCT6A2P, SMPD4P1, SMIM5, ADGRE1, ARL15, S100B, PRIMPOL, CPNE5, MLH3, DDX11L9, CTD-3214H19.16, AP000705.6, LGALSL, LYPLAL1, RP11-203P23.2, BMP6, DRC7, NT5C3AP1, PCGF5,
GPSM3, SPANXN4, LIMS3, DDX11L2, RABGAP1L, MCEMP1, CGRRF1, MICU1, TRBV28, RUFY1, RIOK3, DDX11L10, XPNPEP1, TRBV7-5, TSPAN2, SCGB1C2, TBPL1, BET1, CLEC12A, MEF2C, PRR29, H1-6, PDE6H, RPA1, TRIM48,
ILK, PPP1R2P1, CD226, TRBV5-4, MAX, TLR5, CDH20, CRYM, TRIM51, ERLN, LIPC, RP11-798K23.5, MTPN, ZEB2, CA13, TMEM40, PGBD4P1, EGF, FCER1G, ATL1, GAPDHP50, AC006116.22, SAXO6, RNF212B, WDFY1
